# Egr2 (early growth response 2) (part 2 of 2)

Organism: Mus musculus
Source: TFLink, small- and large-scale evidence

Targets, continued:
Ddx19b, Fbxl13, Eif4e, Abhd17c, Cep162, Atm, Jag1, Hspa4, Gbp11, Xrcc1, Socs2, Wdr82, Pfdn4, Ptpn13, Dzank1, Ppp1r14b, Cebpzos, Pard6b, Myl6b, Lbhd2, Cops6, Clec16a, Gem, Zfp658, Cerkl,
Ccdc32, Zbtb18, Decr2, Mau2, Metrn, Ndufab1, Desi1, Txndc12, Epn2, Tnfaip6, Tut4, Cdt1, Taf15, Cdk5rap2, Emc7, Rusf1, Samd1, Zfp106, Armc6, Eftud2, Acp1, Ube2h, Cox16, Taok2, Tprg1l,
Ftsj3, Bag3, Hacd2, Eif2s2, Map3k8, Ifih1, Sema4c, Prkra, Rab22a, Cdc34, Nanp, Misp, Pank4, Cep192, Bcl9l, Dhx30, Gpr146, Bnip1, Rell2, Taf1, Ubn2, Ift46, Grpel1, Cracr2a, Eif3d,
Evi5, Tex2, Dennd4c, Atf7, Ppan, BC049762, Frmd8, Itga1, Atf3, Dpm1, Mrpl13, Toe1, Pgam1, Rps19bp1, Cep89, Ankrd13d, Pgm2, Phlpp1, Orai2, Rpl36, Foxq1, Arpc1a, Ralgds, Nubp1, Nop56,
Mrpl52, Tmem131, Mex3d, Trmu, Eif2b1, Letmd1, Spred1, Smad2, Wbp11, Fsip2, Casp7, Kmt2e, Arid1b, Mlycd, Cars1, Srrm3, Gamt, Lancl3, Trp53, Ddx1, Fasl, Zswim1, Tab2, App, Diaph2,
Suclg1, Klhl7, Btf3, Yjefn3, Usp3, Tmem217, Polr1d, Brat1, Zfp518a, Maco1, Kansl1, Manba, Thoc1, Pdf, Ugp2, Trip12, Blvrb, Cyp51, Rab23, Sft2d1, Stard4, Phax, Kank2, Cep112, Srp19,
Zfp318, Rmc1, Ubr5, Asph, Sri, Slc17a7, Mms19, Zfp963, Tmem126a, Agbl5, Hivep2, Gk, Cggbp1, Nfya, Ift38, Cxcr4, Kat2a, Fam114a2, Snx16, Eeig1, Gstcd, Duoxa2, Map3k14, Tmem39a, Atp6v1b2,
Adam8, Hnrnpc, Brdt, Acbd4, Itfg1, Vac14, Ergic3, Phka2, Slc41a2, Entrep3, Dnajc4, Tnip1, Mbnl3, Insig2, Tor1b, Gopc, Manea, Mrpl48, Iqgap3, Cul2, Rapsn, Abhd4, Spink10, Ipo5, Slc19a2,
Cox7a2, Lacc1, Cdk9, Pros1, Prpf4b, Csnk1a1, Entpd2, Lrrc63, Hilpda, Fbxo5, Gemin8, Coro7, Ephx3, Mapre2, Vav1, Uhrf2, Dzip1, Polrmt, Dennd1a, Fam3c, Cmc2, Ostm1, Rac1, Matcap1, Sdhaf4,
Acox1, Usp47, Cd68, Fkbp1b, Ndufa3, Spata18, Naa35, Ruvbl2, Pik3c2a, Nacc1, Slc17a9, Pak2, Arpc3, Arfrp1, Zfyve16, Wdr59, Rnf44, Tzmp1, Atg13, Clic4, Hsp90b1, Wrap73, Bbs12, Chst12, Atp6v1a,
Pign, Zfp229, Cfap410, Man2b1, Cdca3, Plekhh1, Wasf1, Otud5, Kif2c, Fbxo21, 1810024B03Rik, Eif4a2, Pwwp2b, Man2a1, Csde1, Trappc6a, Bcl7c, Eif2b3, Kdm3a, Ldha, Sap30bp, Adrm1, Rad51b, Tmem229b, Bcdin3d,
Pwp2, Kcnab1, Slirp, Exosc8, Ggnbp2, Vps51, Eri2, Zfand2a, Impdh2, Map2k1, Lrrc27, Capn1, Haus1, Tmem177, Cdca7l, Slc37a4, Trpv2, Akt1, Vipr1, Anapc4, Dnaja2, Zfp213, Exoc5, Ccdc38, Clcc1,
Apeh, Ndufb3, Hpcal1, Strada, Crebl2, Exosc9, Stx18, Mbtd1, Usp31, Ppp1r37, Baz1b, Ak5, Trpc4ap, Npm3, Gm29609, Lgals7, Flt3l, Meiob, Lyar, Pkp4, Aff4, Mrpl32, H2ac23, Fchsd2, Ctxn1,
Nsmce3, Eif3k, Cct6b, Gfod1, Otop2, Gna12, Ccdc121rt2, Lrrc75a, Rnmt, Ptger3, Pum3, Slc25a53, Cdc25b, Slc4a2, Slc12a9, BC024139, Zfp946, Ccnyl1, Kdelr1, Gcc1, Ggact, Mcrip1, Hoxa4, Bola1, Pcx,
Slc1a2, Ccpg1, Cct7, Zzef1, Rpl35a, Selplg, Usp8, Thbs1, Eif4a3, Pim3, Wdr70, Lypla2, Midn, Mid2, Gmcl1, Ajuba, Rcbtb2, Spr, Cnbd2, Kif3c, Pcid2, Sema7a, Bccip, Sco1, Sox6,
Rtkn, Samtor, Tesk1, Pxk, Arl6ip6, Ccdc62, Nsd2, Cep72, Slc4a3, Snf8, Synpo2, Tmem9b, Mrps7, Hdac6, Snapc3, Yif1b, Slc25a10, Pacsin3, Ubl7, Zc3h4, Grcc10, Tada3, Tent4a, Selenos, Syngr3,
Pgm1, Fbxl2, Cryzl1, Cct8, Stxbp5, Snrnp48, Chd9, Trappc2l, Derl3, Atp13a3, Wdr4, Kcnab3, Mvd, Gli3, Ephb3, Cpne8, Rhbdd2, Ppp4r4, Smim14, Btaf1, Larp7, Mtln, Synpo, Afap1, Crygn,
Fam117a, Ccdc162, Eif3f, Zcchc8, Fra10ac1, Nudt6, Nelfcd, Prpsap2, Snrpb, Kcnh3, Abhd17b, BC106179, Abhd14b, Rplp1, Gldc, Smarcd1, Sirpa, Sirt2, Rps12, Xntrpc, Oxld1, Zfp28, Zfp369, Prrc1, Atp9a,
Prdx3, Uvrag, Slc39a6, Slc18a1, Lrrc56, Tnfaip8l1, Jmjd4, Ppa1, Hmgn2, Efcab7, Kdm1a, Gch1, Emc1, Nktr, Nmnat3, Ttc9c, Dr1, Umps, Pusl1, Cers5, Ssh2, Scyl2, Camk2d, Pds5b, Atp8b3,
Mars1, Mob1a, Lss, Gprc5c, Gphr, Prop1, Taf5l, Sh3glb1, Kiss1r, Mrpl28, Kmt2a, Lipa, Ndufs3, Fetub, H2ac6, Marcks, Rap1gds1, Ndfip2, Ssbp4, Nlrc5, Cbln3, Gm16253, Pten, Eif2ak4, Pdgfb,
Als2, Aqp3, Gga1, Plin3, Ncaph2, Apobec3, Ing1, Etv1, Caskin1, Eif3b, Ugdh, Hnrnpf, Trim59, Fam151b, Slc6a6, Ift54, Tubgcp4, Def8, Zfp652, Mesd, Rusc1, Sptbn4, Fkbp15, Cox5a, Ccdc102a,
Pelo, Mitd1, Polr2d, Gsk3a, Mrpl17, Psmg3, Adgrg1, Chrnb1, Zbtb8os, Rpl6, Gm9958, Tecpr1, Kcns1, Txndc17, Elmo2, Gpat4, St8sia4, Slfn9, Tcirg1, Mcee, Zbtb5, Slc26a2, Tfap4, Ttc13, Efhd2,
Dnaaf19, L1cam, Fastkd3, Tsr3, Mnt, Lbh, Hagh, Lpcat4, Bola2, Ap2a2, 1700056E22Rik, Lnx2, Cope, Ensa, Pacrg, Zbtb2, Fbxo9, Rnf114, Enkd1, Ndufb9, Ubl5, Ap1s2, Bcat2, Rps2, Dynlt1,
Hspa5, Senp8, Ubxn6, Cmklr1, Atpsckmt, Pcdhgc3, Tarbp1, Smurf2, Septin8, Cyp20a1, Atf5, Dus1l, Rap2a, Eif3a, Atp2b2, Tmem158, Tcerg1, Rps29, Acss1, C1qc, Cfap119, Slc25a30, Lrriq3, Gnl3l, Ppip5k1,
Baiap3, Ralgapa2, Cops9, Ahcy, Ptpra, Rsad1, Trafd1, Myb, Mettl21a, Smarcc2, Lpcat3, Cep83, Hacl1, Tmem19, Ssh1, Cct3, Gmfg, Rptor, Kctd6, Hsf1, Vmn1r4, Uqcc1, Wdr37, Qtman, Tnfrsf26,
Rpn2, Cdh24, Ptpn7, Dock2, Aldh4a1, Nckap5l, Ltbp4, Stpg2, Zfp691, Nhlrc3, Scap, Ly6e, Ccdc73, Zwilch, Mthfd1, Bst2, Wdr93, Stxbp2, Slc35d3, Cass4, Mapda, Larp1b, Caly, Atp5mk, Spc24,
Ascc3, Epha1, Agap1, Ubl3, Emg1, Nptx1, Asah1, Zc2hc1a, Rbbp7, Mapk12, Rpsa, Sf3a2, Shc1, Calcoco1, 1600014C23Rik, Msi2, Utp4, Uba1, Rev1, Unc13a, Nudcd2, Smim19, Polr2l, Sack1d, Pea15a,
Pcnx2, Mea1, Vegfb, Agk, Eaf2, Naa12, Wipf2, Bhlhe40, Wdr91, Zbtb48, Xpnpep2, Cep131, Nek6, Pnp, Cilk1, Dnmt1, Snx3, Ybx3, Atxn1l, Matr3, Lrrc45, Tars2, Ttc3, Slc33a1, Polr3f,
Mmut, Stk38l, Niban1, Dock4, Vhl, Vps45, Faap20, Mbd4, Paip1, Yeats4, Ro60, Cbfa2t2, Ahsa1, Psmc5, Kpna7, Bbs10, Iqcg, Rps23, Tab3, Fbxw17, Cdk17, Tex15, Fbxo11, Rasd2, Tmbim1,
Arhgap28, Slc17a1, Ppp3cb, Slco4a1, Ing3, Epb41, Ppp2r5a, Akap11, Txlnb, Mettl5, Kbtbd4, Egr2, Alg2, Tbc1d32, Recql4, Lmln, Parp2, Pik3ip1, Foxd2, Gna11, Zfp277, Pdia6, Man2c1, Slc8b1, Nckap1,
Zfp292, Lyrm7, Atp5f1e, Map2k7, Snrnp27, Mrps9, Mmgt2, Nln, Ppp4c, Zap70, Iscu, Dcph1, Zfr, Smim3, Atg2b, Tirap, Hps1, Tmtc4, Fam20a, S1pr1, Map3k7, Pus1, Tcam1, Gal3st1, Canx,
Armc8, Dstyk, Tfb2m, Phf21a, Fads2, Tfe3, Hus1, Ctdspl, Lsm4, Polg, Ergic1, Alkbh3, Lsm14b, Frmd6, Wdhd1, Trappc3, Gm2a, Syce2, Mrpl54, Nup210, Camkk2, Xpc, Gtf2e1, Skil, Usp15,
Map4, Kank1, Aifm1, Zfp341, Ewsr1, Pms1, Zmiz1, Ifng, Yipf6, Knl1, Fkbp1a, Cdc5l, Rsbn1l, Xiap, Mettl25, Ndufs7, Gpatch2, Rpusd1, Fus, Brca2, Fgf8, Myo1c, Dscc1, Tcf12, Tbc1d2b,
Tmem267, Smdt1, Naa25, Vmn1r181, Atp13a2, Angel1, Sike1, Ctsa, Rhbdl2, Maml1, Stip1, Rbbp4, Gtf2e2, Prmt9, Atp6v0d2, Fcf1, Elovl1, Cd151, Zmynd19, D16Ertd472e, Nfe2l1, Aar2, Aplf, Depdc1b, Ndufb6,
Ly75, Rap2c, Mzt1, Spag5, Tmx1, Kars1, Chaf1b, Fbxl9, Tmem60, Lrba, Meig1, C730034F03Rik, Itgb3bp, Spmap2l, Robo3, Azin1, Rrn3, Smarca4, Stab1, Cyth2, Larp1, Xrn1, Esrra, Nxpe3, Etfa,
Nedd4, Amotl2, Phf20l1, Fpr1, Stk4, Macf1, Hexim1, Mettl2, Tox2, Polh, Cog2, Mus81, Ccndbp1, Dcaf7, Mical1, Aldh2, Ctnnb1, Zc3h7a, Uqcrc2, Gnl3, Ift122, Dock10, Haus8, Litaf, Golga2,
Ddx55, Fam161b, Nccrp1, Tsnax, Ado, Stau1, Mrpl50, Slc25a4, Capns1, Nnt, Gm10961, Cnot11, Birc2, Arl6, Cmtr1, Taf13, Mat2b, Ppp1r12a, Mpz, Hmgcl, Fbxo2, Mpc1, Fez2, Rfx2, Kat14,
Rnf217, Lrrk1, Cttnbp2nl, Med22, Rara, Eogt, Sik2, Gpd2, Ube2e1, Psmb7, Cep19, Sh2d3c, Ccdc92, Klc3, Bnip2, Rpia, Zscan29, Sfxn5, Ckmt1, Ggt5, Gas2l3, Nav2, Gpn2, Ift140, Hspbap1,
Eif2s3x, Hook2, Gtf3c5, Ywhab, Tph1, Drap1, Mbtps1, Iffo2, Mgat4c, Xaf1, Kif21b, 2010109A12Rik, Rab2b, Unc13d, Als2cl, Crabp2, Dnai4, Wtap, Foxp4, Lrrc46, Slx4ip, Vta1, Efna1, Caprin1, Rnf169,
Asb6, Foxk2, Mtnap1, Gm10644, Tmem86a, R3hdm1, Mrpl27, Capza1, Ngef, Cntrob, Ube2k, Poc1a, Mier1, Tbl1xr1, Zfand2b, Hdac5, Zc3h15, Gpc5, Psmc2, Thnsl1, Cops8, Tnfrsf1a, Map1a, Tmem128, Hrh3,
Tnk2, Ctso, Id4, Ints12, Cnn3, Sbf1, Zfp706, Elp4, Fbxo45, Sdf2, Mapk8, Crat, Ppp4r3a, Stn1, Fbxo47, Zfp623, Exd1, Gdi2, Mfap3l, Ndrg1, Madcam1, Mef2a, Ca11, Stim2, Dennd1c,
Dab2ip, Lfng, Abhd11, Sema4a, Tmprss7, Cpn1, Barhl2, Nfkb2, Rnf31, 6820408C15Rik, Coro1a, Chd1l, Rita1, Tent4b, Pgpep1l, Taok3, Brms1l, Cyp1b1, Farp1, Pex11g, Atad2b, Atg16l2, Uqcc6, Mapk1, Rabggtb,
Ralgapb, Gtf3c3, Dnajc28, Uqcr10, Clrn2, Hmgcs1, Bdh2, Gypc, 4930523C07Rik, Srxn1, Ric8a, Kremen2, Tnfrsf12a, Mrpl18, Mapk7, Ep300, Rplp0, Sec61b, Klrb1c, Mmp17, Snx9, Orai1, Pdia3, Cul4a, Nabp2,
Dbndd2, Fbxo22, Bag2, Slc25a35, Fancc, Atp8b2, Dnajc5, Unc13b, Gtpbp2, Cdkn2a, Kdr, Tada1, Dnhd1, Cyba, Ebag9, Rnf145, Prpf3, Smyd5, Psmd11, Bud13, Arl2, Tfam, Dimt1, Ankrd16, Luc7l2,
Gm10840, Gm9949, Zfp263, Slc7a2, Mdp1, Prr14l, Cfl1, Slc38a12, Snrpd2, Tmem39b, N4bp2l1, Sgip1, Ercc2, Zfyve1, Atad1, Tomm6, 4930408O17Rik, Comtd1, Relt, Dmpk, Stx4a, Ttc38, Ilkap, Zswim9, Dph5,
Atp2c1, Vrk2, Jarid2, Peds1, Ptpn18, Gan, Gga2, Snx11, Arhgap5, Smim17, Atp6v0c, Med28, Prkcb, Aldh18a1, Aurkb, Prdm13, Ciita, Nprl2, Ncf4, Sec61a2, Mtm1, Wdr83os, Ube4a, Ddb2, Gtf3c4,
Psma6, Acaa1a, Rcan3, Asf1b, Trim46, Sstr2, Orc4, Pla2g15, Egf, Plppr2, Nfatc2ip, Grsf1, Specc1, Nxf1, Braf, Hspa13, Tex264, Pctp, Cdkl3, Nfrkb, Nek7, Accs, Slc2a3, Phf7, Blmh,
Tcf7l2, Zbtb16, Szrd1, Slc30a7, Sgms1, Pask, Sema3f, Tmem154, Zswim4, Nadk, Cilp2, Dpy30, Coil, Cox4i2, Gtf2a1, Rflna, Dnajc13, Hes2, Hipk2, Plpp5, Naa10, Ythdc1, Spin1, Ppp1r35, Arl13b,
Rora, Bnip3l, Atp5me, Map3k6, Cyp2ab1, Srek1ip1, Mfsd6, Mief1, Unc119, Pals2, Scn5a, Gcat, Ramac, Gm7008, Arhgap30, Sumf2, Cish, Dgkg, Ints7, Rgs7bp, Phactr3, S100a1, Plscr3, Nrep, Nemp2,
Gm28036, Lipt1, Ggct, Wdfy1, Eid1, Zbtb6, Itgb1bp1, Nxt1, Cenpu, Sptb, Vti1b, Zfp27, Nebl, Ammecr1l, Sidt2, Dok2, Cbx6, Zfp82, Seh1l, Zdhhc9, Acsl1, Mrps35, Nup153, Shox2, Otub1,
Trdmt1, Haus3, Gng8, Oas3, Ubash3b, 2310022A10Rik, Sfmbt2, Prrt2, Heatr6, Ufsp2, Yae1d1, Tnfrsf18, Tbc1d24, Relb, Erc1, Sypl1, Chchd2l2, Ptprj, Dclre1c, Ccdc116, Afdn, Mknk2, Nkiras2, Zfp69, Rala,
Dlg2, Fancd2, Zfp715, Cd2ap, Mrpl9, Supt16, Cep295, Tent5b, Adam17, Zfp101, Rin1, Cfap45, Plcxd2, Psmb10, Armh3, Nemp1, Pip4k2b, Snapc4, Hnrnpdl, Wapl, Trp53rkb, Atosa, Zfc3h1, Smc3, Sgms2,
Taf1a, Asb8, Mbd5, Cklf, Esrp1, Pja2, Selenoo, Ubxn7, Vamp4, Vwa3b, Tor4a, Rpl12, Satb2, Retreg3, Ascc1, Fbxl20, Tagap, Mamdc2, Tnfrsf23, Hpcal4, Kcnip2, Zfp276, Snap29, Rrp7a, Cplane1,
Lig1, Inafm2, Lsm3, Ppfibp1, Eny2, Eif3e, AU040320, Optc, Son, Matk, Upf1, Ddx49, Manbal, Chmp5, Wdr74, Ints13, Srsf9, Endou, Rab21, Cited2, Pi4ka, Pafah2, Rasal1, Nipa2, Ift56,
Arpc5, B3galnt2, Rbm27, Ppp2r5d, Tex30, Klf16, Prdx2, Tnrc18, Utf1, Pigyl, Irgq, Nsun6, Tpk1, Dus3l, Nup54, Glt8d1, Tgs1, Tmem259, Gm26620, Csgalnact2, Arhgef10, Casp8ap2, Senp6, Gm10778, Mrps2,
Dusp3, Xirp2, Trmt1l, Fgd6, Zfp282, Plekhm1, Bcs1l, Cenpl, Pnrc2, Pomt1, Riox1, Tfr2, Mtus2, Ftl1, Gna15, Crmp1, Pwwp2a, Arhgap12, Ptpn9, Psmd5, Polr3gl, Pfdn2, Ss18l1, Dll4, Sipa1,
Dram2, Pcm1, Rpusd4, Ssr3, Cercam, Phlda1, Srd5a1, Ddx24, Tmem106b, Tlcd1, Sfxn2, Slc31a1, Ribc1, Tmx4, Shmt1, Gramd2a, Mib1, Kdm4a, Gramd4, Aste1, Pgm2l1, Trim8, Habp4, Zyx, Med19,
Tubgcp5, Clybl, Gda, Tspyl5, Trp53bp1, Sfxn4, Tmc6, Slc35d2, Tm9sf1, Id2, Spout1, Cenpp, Clptm1, Etfb, Gm10715, Tfip11, Nkapd1, Fam90a1b, Ube2d3, Niban2, Cdca7, Ube2l3, Acaa2, Stk3, Syngr1,
Vps33b, Lrrc59, Coq8b, Prkcd, Hid1, Srl, Zfp36l2, Acad9, Tbca, Cfap74, Bckdha, Ech1, Ap1ar, Nfxl1, Etfrf1, Csf1, Mysm1, Itgb3, Tsen15, Pon2, Ppox, Asb15, Ush1g, Pcsk7, Ppfia3,
Plcd1, Styxl1, Aftph, Sacm1l, Ptpn1, Dicer1, Tmed7, Smad7, Mogs, Srcap, Mpzl3, Eme1, Dcun1d3, Park7, Tbc1d16, Nudt16, Spryd4, Cmtm6, Fbxo43, Blvra, Arhgap10, Dap, Zswim8, Prmt6, Elp6,
Dyrk1b, Myd88, Gstm4, H4c1, Acbd3, Tmco6, Rin3, Aldh1b1, Xab2, Cul9, Pde4a, Arhgap25, Uso1, Slc35b2, Atp2b4, Slc16a3, Spart, Lynx1, Ksr1, Ptprs, Baiap2, Fam3a, Mpv17, Sp2, Map3k15,
Phf21b, Ilk, Kpna1, Rab11fip4, Nsmce4a, Stam2, Ccnh, Pde4c, Dazap1, Fundc2, Ninl, Itpka, Kcnh4, Psd4, Bcl2l11, Trappc9, Rnd2, Eef1akmt1, Tent5d, H3-3a, Uhmk1, Ep400, Ang, Marveld1, Rgp1,
Acp6, Mcm7, Ccng2, Dnajc17, Usp40, Slc30a5, Dlgap5, Pan2, Tmem200b, Rap1a, Lactb2, Mapkapk5, Akirin2, Nek1, Ndc1, Rpl18, Rtn4ip1, Abca7, Isca1, Slc52a2, Grhl1, Stx11, Sack1g, Memo1, Bcl2a1c,
Zfp367, Asl, Lgalsl, Neu3, Cox6b1, Ankrd12, Vma22, Gmppb, Zbtb24, Brd10, Fam204a, Gnl1, Casd1, Pak4, Nup93, Clk4, Utp23, Vars2, Abr, Slc9a5, Pdik1l, Grk3, Polr1g, Fam169b, Cd274,
Rhbdl3, Rcc2, Ankrd35, Fndc3b, Odf2l, Slc22a15, Stk35, Dnpep, Otud4, Taf1d, Pja1, Map4k1, Dad1, Ap5z1, Runx2, Ikbkg, Gpr160, Lsm6, Med7, Ddx50, Zfp597, Actb, Gipc2, Dusp15, Psme3,
Vps53, Vkorc1l1, Slc25a39, Bmpr2, Camta1, Srr, Pex10, Zfpl1, Sowahb, Best2, Gatad1, Pet100, Ifngr2, Supt3, Ints14, Ptpre, Trim17, Hist1h2ap, Tmco4, Ankle2, 2610008E11Rik, Casp3, Tmem186, Arfgap1, Plekhg2,
Plcg1, Ginm1, B9d2, Trmt11, Alcam, Mrpl44, Oxr1, Il4ra, Cep41, Hycc2, Svop, Xpo7, Mapkap1, Birc5, Rnf146, Cenpa, Spn, Ppif, Asns, Sqor, Stambpl1, Aqp11, Vpreb1a, Mrps33, Arid3c,
Cdca2, Ssrp1, Mutyh, Hadha, Uxs1, Hsf4, Slc10a3, Capn5, Ndufaf4, Zdhhc12, Qtrt2, Mmp12, Homer3, Tmem8b, Lta4h, Dusp14, Rrm1, Lpl, Galk2, Caml, Palb2, Chd4, Trpv4, Fam219a, Trmt1,
Nat9, Lrwd1, Cib1, Rbbp5, Trrap, Phf20, Pycr1, Irf1, Izumo1, Galnt4, Tchp, Lax1, Aph1c, Klhl28, Sat1, Tm9sf3, Lamtor1, Elovl5, Aaas, Pkn2, Golim4, Pik3r1, Hspb6, Rab7b, Art3,
Fabp5, Heatr1, Ogfod2, Gprasp3, Cdk20, Irf3, Nbeal1, Degs1, Pstk, Lipe, Imp4, Abcd3, Dhx38, Pomp, Txlng, Asb1, Potefam1, Zdhhc24, Trabd, Ipp, Bivm, Ablim2, Dvl3, Rbm10, Fcho1,
Kcnk10, Tmem240, Slc25a17, Prpf6, Cct5, Kbtbd2, Cage1, Themis2, Hyou1, Sgk1, Itgb2, F2r, Dnajc21, Acsl4, Actl6a, Kdm8, Sirt3, Cdip1, Fbxw5, Zfp839, Slain1, Kdelr3, Fkbp4, Trmt112, Mob3b,
Emc2, Ankrd37, Cat, Fhod3, Cdca5, Knstrn, Amz2, Cox15, Phip, Khk, Agtpbp1, Stx6, Osgin2, Psenen, Stard8, Pip4k2a, Hspa14, Drc8, Ffar2, Reep6, Sec24b, Ncln, Zfp696, Tspan4, Kansl3,
Ppp2r3a, Ctu2, Cartpt, Rad54l2, Akt3, Zmym2, Nle1, Prdm4, H2ac22, Syne3, Sbno1, Rspry1, Fibp, Gm26965, Cimip5, Marchf6, Ptma, Ruvbl1, Ptov1, Zfp516, Aamdc, Pgls, Rexo1, Diaph1, Med10,
Mcmbp, Pcgf5, Chfr, Hexb, Ube3c, Brix1, H2-T5, Pink1, Zfp111, Morf4l1, Akr1b10, Mvb12a, Sesn2, Slx4, Slc38a1, Mafg, Pola1, Wdr48, Tmbim4, Jpt2, Tesmin, Noc2l, Parpbp, Ndufv2, Gm28778,
Tln1, Cbfb, Upf2, Polr1c, Ropn1l, Tmem176b, St3gal2, Ltk, Mybl2, Pcgf3, Cbx5, Coasy, Tmbim6, Arhgap4, Sptlc2, Phpt1, Brd9, Mafa, Gapvd1, Myo6, Irf2bp2, Fndc3a, Trim28, Acad12, Sco2,
Tbc1d22b, Lpp, Xndc1, Cpeb2, Nme1, Myo18a, Hgh1, Dnlz, Gle1, Ano8, Dgkq, Plekha7, Stk33, Cd276, Lats1, Hmox2, Smg1, Trp53i13, Inpp5d, Ccdc122, Kif5b, Syncrip, Ganc, Usp37, Neu2,
Usp35, Gng4, Ccdc107, Ap2b1, Qtgal, Entpd1, Mrfap1, Plekhg5, Ears2, Stox1, Dnajb9, Letm2, Atp1b2, Pih1d2, Ldb1, Crtc1, Sfswap, Zer1, Psmg2, Zfp628, Scaf4, Dtnb, Kbtbd7, Crebrf, Kpna3,
Prr14, Ppp3ca, Ptbp2, Etv6, Rab11a, Eepd1, Tec, Tnfrsf9, Pold2, Ssna1, Cnnm4, Carinh, Bcl10, Sart3, Myof, Cdkn2b, Foxp1, Cdk11b, Nfkbie, B4galt5, Psma2, Dipk1a, Arrb1, Btd, Rab1b,
Fcer1g, Dpysl5, Dctpp1, Whamm, Jade2, Gm44503, Dux, Terf1, Rnpc3, Rnf6, Sdr42e1, Eloc, Bmp8a, Cstf2, Polb, Akr1a1, Prorsd1, Hmgb1, Pabpc4, Tepsin, Ppp1cc, Osbpl2, Coa7, Rb1, Hbp1,
Enpp4, Lgals3bp, Pygl, Mcur1, Brd3, Rab11fip3, Nr1d2, Usp5, Sgtb, Ddx47, Rundc3b, Luc7l3, Gm10722, Ccnd3, Fam131a, Meaf6, Mfge8, Slc9a8, Ncoa4, Supt20, Usp33, Haus2, Abhd18, Eps15l1, Ncbp2,
Cln5, Prn, Pcbp2, Lrrc42, Htatsf1, Dap3, Amigo1, Ywhaz, Ahcyl2, Mpdu1, Insr, Ppp2r5e, Rgs2, Sigmar1, Prkn, Stxbp4, Polr2g, Fscn1, Man1a, Inafm1, Osbpl3, Trps1, H2bc14, Klf10, Cnksr3,
Samd15, Pdss1, Dcaf11, B4galt3, P2rx7, Tacc3, Insig1, Gsdme, Arl16, Kcnk6, Kdm7a, Ssmem1, Kcnmb4, Myo7a, Ptdss2, Fam120c, Rnf38, Eif4ebp2, Rasa2, Ccdc59, Thoc2, Jakmip1, Bloc1s5, Slc75a1, Zbtb41,
Arid3b, Psmd7, Kmt5b, Bhlhb9, Qdpr, 2310057M21Rik, Top6bl, Tbc1d14, Dph6, Slc9a9, Gcm2, Kctd10, Cox7a2l, Fhdc1, Rnf135, Nsun7, Aldoa, Bard1, Faap100, Pfdn5, Cfap184, Kat8, Espn, Ssx2ip, Tardbp,
Zfp661, Ifitm6, M6pr, Osbpl9, Nfyc, Chkb, Ak4, Col1a1, Zbtb25, Cpsf7, Golga7, Cdpf1, Prss16, Urb2, Rps6ka5, Ppp1r7, Ints9, Ssbp1, Ppp1r9b, Tmem127, Orc5, St3gal4, Ngrn, Arrdc1, Mgat4b,
Zpbp2, Slc28a3, Apmap, Atp6v1d, Tmem123, B3gnt8, Eno2, Adrb2, Lrrc40, Arl5b, Mtss1, Ramp1, Ppp1cb, Grk6, Usp28, Gm26938, Polr3h, Rapgef3, Ndufv3, Ndufaf8, Osbp, Derpc, Dcxr, Khdc4, Mt3,
Ift20, Gm9955, Chsy1, Elk4, Magoh, Zfp382, Dmxl2, Clpp, Gnpnat1, Hlf, Rragb, Dynlrb1, Stk32c, Galr3, Mtbp, Rpl21, Myo1d, Fam216a, Kdm4c, Dnajc2, Banp, Setx, Gtpbp10, Chd8, Ikbke,
Ddost, Map3k3, Tgif1, Ralgps2, Hcst, Fancg, Prpf40a, Lyrm9, Panx1, Rdh10, Prdm10, Abcb4, Txnl4b, Mnd1, Sh3yl1, Echdc1, Uprt, Rtn1, Chp1, Spata31e2, Foxred1, Asb7, Rgs19, Atxn1, G6pdx,
Ppm1g, Kcnk5, Pygo2, Prkch, Fbrsl1, Nuf2, Pam16, Usp12, Ktn1, Ythdf1, Zfp384, Rbl1, Rab30, Usp4, Ccnl2, Rogdi, Cfap54, Rprd1a, Mrpl57, Klhl36, Eif1ad, Siah2, Tspo, Garnl3, Irf6,
Hipk1, Slc1a1, Fzd7, Ppp1r3f, Lrrc3, Stimate, Lef1, Ncor2, Nfkb1, Itpr3, Mapk6, Plin2, Uvssa, Rab27a, Coa6, Csrp1, Oaz1, Cstf2t, Pum2, Gng10, Scarb1, Bag1, Smarcc1, Tnpo1, Pip5k1c,
Arf3, Trappc2, Pop1, Mcm4, Med13l, Srp9, Rassf7, Ints5, Gpx4, Efl1, Med18, Paip2, Efcab11, Rab11fip5, Mier2, Trappc6b, Ung, Isl2, Galt, Pttg1, Irf8, Btg1, Acbd6, Zfp180, Gen1,
Asap3, Bnip3, Tmcc3, Alkbh4, Cd52, Ptrh2, Rwdd2b, Psme3ip1, Nol12, Pdhb, Socs6, Selenom, Gba2, Spast, Amd1, Mrpl21, Sinhcaf, Bcl2l12, Sec22a, Tmc8, Stk24, Calm2, Il3ra, Tmem97, Nab2,
Rfxank, Opa1, Ints11, Cdiptos, Il6ra, Tnik, Preb, Slco3a1, Tprkb, C1qtnf6, Abcc1, Rhpn2, Syvn1, Ccdc47, Gtse1, Lrrfip2, Suz12, Ankrd39, Rbsn, Osm, Vps35l, Limk1, Gca, Cdc6, Spag4,
Slc26a11, Sapcd2, Rock1, Bola3, Cacnb3, Homer1, Klf9, Sh3rf1, Napepld, Amfr, Sik3, Mark2, Smurf1, Nfat5, Shld2, Tacc1, Rc3h2, Stk11, Cebpb, Mfng, Dgat2, Rdm1, E2f1, Galnt11, Setd7,
Cnnm3, Lrrc74b, Casp6, Btbd19, Lpin2, Lratd2, Kif20b, Arfip1, Sstr3, Atp9b, Mmab, Plxdc1, Usf2, Actr2, Lyrm2, Ccdc191, Ppara, Mrtfb, Rorc, Hhat, Psmb1, Stag2, B4galt4, Pepd, Fbxo46,
Nup37, Fxr2, Mrpl55, Phldb1, Myo9a, Nmb, Gosr1, Kctd3, Uqcrfs1, Plekhb2, Slc48a1, Adap2, Wwp2, Spindoc, St6gal1, Arl5c, Gpr137c, Cdc27, Cdc42ep2, P4ha1, St6galnac6, Itgb7, Tmem185a, Pole4, Fyttd1,
Atp7a, Med9, Disp2, Ccdc66, Atpaf1, Uck2, Brf1, Grb2, Zfp777, Atp5mc2, Fcrl2, Lsm10, Tyw1, Adhfe1, Nipal3, Herc1, Edem1, R3hcc1l, Atp5pb, Slc24a3, Csrp2, Zfp386, Cyld, Pradc1, Stk39,
Tor1aip1, Lipt2, Rpl13, Prdx6, Snap47, Zdhhc17, Rhog, Cldn34c1, Setd6, Samhd1, Bace2, Hnrnph3, Aen, Efcab9, Dennd11, Mtg1, Focad, Nr4a1, Tecr, Tradd, Nfkbid, Rmdn3, Taf6, Morf4l2, Ubald1,
Tspan17, Micu1, Entpd6, Commd10, Gtf3c2, Drc4, Ppp1r8, Stkld1, Ythdf2, Mef2d, Antxr2, Atxn7l1, Klhl26, Prpf38a, Klf4, Wdr55, Mtcp1, B930094E09Rik, Map1s, Rab5b, Ccn4, Il15ra, Tfcp2, Rpl28, Spry1,
Ecm1, Bsg, Ern1, Phactr2, Tcp11l2, Trim32, Dolk, Zbtb46, Ndufaf3, H2bc4, Rrp9, Hip1r, Sod1, Tk1, Caap1, Dcaf17, Schip1, Dapk2, Cdyl2, Zdhhc2, Adamts10, Dph1, Bcl2l1, Bub1, Slc27a4,
Atrnl1, Cdk8, Apbb1ip, Plekhm3, Commd6, Fas, Tmem120a, Rmnd5a, Tssc4, Deptor, Casp4, Zfp446, Pttg1ip, Usp25, Septin9, Pheta1, Zfp692, Lrif1, Ccdc186, Grk5, Krtcap2, Fubp1, Slc19a1, Tor2a, Syne2,
Bcor, Nedd1, Idua, Gars1, Kpnb1, Tmem208, Dusp2, Rabgef1, Prkar1b, Hexa, Ak9, Ankrd17, Plaur, Pkm, Cnnm2, Ctdp1, Rbm42, Foxk1, Catsper2, Slc4a8, Tecpr2, Ttn, Mettl25b, Bambi, Trak2,
Tceanc2, Eno1, Cnot4, Usp16, Afg3l1, Zfp169, Acot8, Dcun1d1, Gpr132, Rnf20, Rps27a, Trpm8, Cabp1, Abt1, Rnase4, Tmem79, Klhl11, Hapln4, Actn3, Ybx1, Osbpl8, Zcchc4, Nr2c2, Btg3, Tgfbr2,
Naglu, Mns1, Tdg, 2810021J22Rik, Stt3a, Atmin, Ccdc137, Msl3, Cep57, Cracdl, Slc8a2, Epop, Scd2, Spsb2, Ctsl, Gm6658, Tpi1, Wdr3, Spata17, Klrb1a, Fosb, Bckdk, Dcaf5, Agpat3, Gtf2h2,
Sh2b1, Appl2, Cic, Sgta, Zcchc2, 1810062G17Rik, Tbl2, Cox5b-ps, Creld1, Rab3gap2, Saraf, Vash1, Mia2, Rbm34, Mob4, Kri1, Psmd1, Kif9, Xpnpep3, Tfeb, Snrpd3, Itpr2, Kazald1, Ptgr2, Mib2,
Nek9, Stx7, Ppp1r1b, Btbd7, Slc26a6, Socs1, Rbm47, Plxna3, Rarg, Ap1g1, Fkrp, Rufy4, Abhd17a, St3gal5, Ttc41, Vamp8, Rhobtb2, Ulbp1, Haus4, Eci2, Rps15, Fbxl12, Gemin4, Mynn, Srrm2,
Txndc9, Dcaf6, Lca5, Cripto, Men1, Plxna1, Trappc13, Numbl, Cyb561d1, Zup1, Bptf, Psmc3ip, Top3b, Zfp174, Ap4m1, Creg1, Usp22, Pcmtd1, Uros, Atxn7l2, Eif5, Fmnl2, Ulk1, Dpagt1, Cyp4f13,
Ap1b1, Cemip, Gm5113, Rela, Grhpr, Dhx40, Kctd17, Zyg11b, Sord, Kif7, Plxnb1, Mapkapk2, Aebp2, Rnf128, Bcl7a, Rheb, Fhl3, Cnot8, Ipo13, Fmnl3, Smchd1, Rnf126, Il9, Ap5b1, Zrsr2,
Ghitm, F11r, Map2k3, Ago2, Cdk13, Ddi2, Tnfaip1, Sp4, A930002H24Rik, N4bp2, Dnajb1, Fgf9, Eif1a, Fars2, Eif3m, Rnf24, Nat8f1, Smpd4, Zic4, Grk2, Rad9b, Sap30, Arc, Sertad3, U2af1l4,
Creg2, Pias4, Mrtfa, Map2k4, Flvcr2, Slc35a1, Smim12, Washc2, Tst, Spring1, Aloxe3, Hells, Tmem91, Mex3b, Myg1, Dkc1, Atf7ip, Tomm20, Arid3a, Setd2, Ranbp10, Klhdc2, Slc7a5, Rhebl1, Lekr1,
Ankrd9, Xpnpep1, Gdpgp1, Nap1l1, Slc66a1, Aup1, Pigt, Mpnd, Slc30a1, Guk1, Them4, Ptgs2, Siah1a, Cdc7, Josd1, Nrf1, Fgfr1op2, Arhgdia, Dnaaf5, Paxx, Czib, Pofut2, Slc25a20, Prr5l, Cnot6l,
Ada, Slc35h1, Wdr83, Cisd2, Fgf1, Pbx3, Ppp1r12c, Aspm, Tdrd1, Lhx2, Ccnd2, Il10ra, Rnaseh2b, Clasrp, Rsph1, Fbh1, Emc10, Sema6b, Foxn3, Fbxo25, Maf1, Smpd3, Dhodh, Rbfa, Twf2,
Ankrd27, Mllt1, Gadd45b, BC025920, Coq3, Ttk, Gm11175, Ppm1l, Enoph1, Anapc16, Slc43a2, Hmgn5, Lrp1b, Fdps, Psme4, Ccdc180, Lyzl4, Dctn1, Arsb, Rraga, Synj2, Leprot, Antkmt, Chtf18, Khsrp,
Kcnq3, Nfic, Svbp, Mob2, Cnpy4, Rbp2, Msh3, Rbis, Hsd11b2, Ints2, Ubn1, Nlk, Dnase2a, Mvk, Bag5, Ddx25, Dhx36, Alg1, Inpp5b, Lig4, Cacna1e, Gm20708, Eml2, Ticam1, Gcdh,
Ogfr, Dcbld2, Gpr35, Rab26, Zbtb47, Cdk14, Ddit3, Gys1, Ccrl2, Washc5, Mcu, Nhlrc1, Haus7, Slc44a1, Usp36, Tsc2, Arl8b, Huwe1, Creb3, Rhoc, Ndufb5, Prkag2, Pced1a, Cyth3, Csnk2a1,
Serpine2, Hps6, Frat2, Itgb8, Dhps, Fbxl8, Sfi1, Pnpo, Ppm1f, Nudt13, Arhgef39, Echdc3, Stac2, Chid1, Cyth1, Zgpat, Pex16, Tnrc6b, Nyap1, Idh3b, Csnk1g3, Jkamp, 4933424G06Rik, Cops7b, Ube2n,
Eral1, Gm5617, Ttll13, Cyc1, Mzf1, Zscan12, Sec14l1, Scaf1, Neurl2, Tmem223, Pold3, Stat3, Fchsd1, Zfp809, Mphosph6, Pus10, Or5w17, Anapc11, Rpa3, Lcn11, Acy3, Lcorl, Pdgfa, Pck2, Hip1,
Ptcd2, Rab3ip, Papola, Tmem275, Lcor, Ankrd13a, Kctd2, Nipsnap2, S100a6, Alad, Hnrnpul2, Ccdc71, Slc12a2, Prpsap1, Tmem216, Rtn4rl1, Kplce, Cst3, Pds5a, Rab11fip1, Dock3, Mettl13, Itsn2, Arcn1, Kdm2b,
Clp1, Nudt19, Ube2q1, Atg101, Pdcd1, Mtch2, Hace1, Tiam2, Nfia, Agpat2, Trir, Rnf207, Txnl4a, Kifc5b, Ncbp1, Arhgap26, Enpp1, Fbxo44, Fpgt, Cds2, Pnpla7, Tlk2, Msantd2, Tnfrsf10b, Efemp2,
Nhlrc2, Rnf111, Sntb2, Snn, Adck2, Aox1, Gm826, Dynlt4, Nrxn2, Ca9, Rmp64, Fkbp7, Psmb4, Tspyl2, Nsun2, Otud7b, Mospd2, Tmem268, Lhpp, Zfp574, Abcc4, Gcc2, Cdc25a, Rps11, Pak6,
Elavl1, Ccne2, Slc22a21, Strn3, Zhx2, Lysmd1, Alkbh2, Dnajc25, Vcpkmt, Nucb2, Sar1b, Slc35e3, Aacs, Rbm15b, Pet117, Pdcd2, Mef2c, Abhd12, Parn, Zbed3, Orc1, Tmsb4x, Sertad2, Spice1, Zfp703,
Xpr1, Ctr9, Eif3l, Tnfsf14, Gin1, Prkag1, Elob, Zdhhc23, Pitpnc1, Vps26a, Snapc2, Pmepa1, Tmem87b, Maff, Pif1, Pex1, Pigz, Thyn1, Hoxb1, Ndor1, Syngr4, Sesn1, Srcin1, Dbil5, Mllt10,
Gramd2b, 2310033P09Rik, Pde4d, Ublcp1, Dcaf1, Chtf8, Plcb3, Nol9, Ubtd1, Mapkbp1, Rab7, St13, Dusp7, Fads1, Pkn3, Crybg1, Gtf3c6, Mmd, Zfp444, Fst, Ube2v1, Cdc14a, Ikzf2, Bicd2, Recql5,
Trim25, Tm7sf2, Rgmb, Vrk3, Tmed3, Arl2bp, Ric8b, Itpa, Mxd3, S100a3, B230217C12Rik, Zeb2, Ankrd52, Kat5, Myl12a, Znrf2, Nrdc, Ino80c, Vipas39, Slc25a15, Marchf7, Slc5a3, Bbs9, Klhl35, Crk,
Mtmr6, Ccdc106, Macir, Numb, Nmbr, Frs2, Slc49a3, Zbtb37, Prkd2, Vapa, Tiparp, Rab6b, Camk2g, Cnbp, Dstn, Cenpo, Scarb2, Map4k5, Mms22l, Tatdn1, Fmnl1, Flnb, Tyk2, Itpk1, Dpy19l3,
Nop2, Foxj1, Plxdc2, Mtrr, Atraid, Ptprd, Tsc1, Cwc15, Slc35e1, Calm3, AW554918, Ost4, Utp11, Zfp397, Fcmr, Anp32e, Lars1, Cap2, Pbld2, Hmgb2, Ptpn6, Fahd1, Rcc1, Vps29, Maea,
Wdr77, Ciart, Commd2, Rab5c, Washc1, Pgm3, Pdcd11, Pex12, Fgfrl1, Gigyf2, Parp4, Gatd3a, Mlh3, Cox14, Dip2b, Ufm1, Plekha4, Tamalin, Map9, Wee1, Noc3l, Avl9, Pigb, Arap1, Pbx4,
Wrn, Zfp385a, Mycn, Zfp800, Mrpl10, Setbp1, Eloa, Gsto2, Sh3gl1, Drc3, Pigv, Sharpin, Gm10720, Izumo4, Zc3h18, Ppp2r1a, Rabepk, Csnk2a2, Slc25a22, Pdlim2, Atp8b4, Gcnt1, Mob3a, Cmip, Acad10,
Tef, Mrpl53, Trappc8, Polr3b, Trp53i11, Nphp3, Pank1, Mia3, Amot, Frg2f1, Rufy3, Pmpca, Tomm34, Mknk1, Nup58, Nucks1, Penk, Aasdh, Sephs2, Dctn4, Rnaseh1, Phka1, Por, Srpra, Pitrm1,
Adam9, Pdss2, Virma, Taf5, Slx1b, Gm49342, Rhot1, Abca1, Rpl7, E2f3, Dipk2a, Cltc, Tob2, Mmaa, Med4, Ace, Riox2, Vcf1, Abl2, Mtfp1, Xrn2, Rab10, Atp11c, Auh, Cyb5a,
Mlxip, Hpf1, Lemd2, Safb2, Aldh3b3, Inppl1, Rbx1, Usp38, Nufip2, Spryd3, Ube2g2, Ddx46, C1galt1, Fam185a, Gpsm2, Kpna4, Atl3, Cul5, Eme2, Emp3, Cdk19, Crlf2, C2cd5, Sqle, Gls2,
Hdgf, Zc3h10, Ankrd13c, Nf1, Taf4, Stag1, Tmed2, Ttpal, Eef2, Ldlrad4, Psip1, Ddx54, Tpd52, Cmtm3, Prkab2, Rnd3, Ntrk3, Pmpcb, Actr10, Hspd1, Plekho1, Tcea3, Ncapg, Ttf2, Arg2,
Morc2a, Dennd2c, Ccdc71l, Epcam, Pms2, Anapc5, Rcbtb1, Arhgap1, Ppp4r1, Dixdc1, Slc35e2, Lrig2, Pofut1, Otud6b, Ssr4, Sufu, Lgmn, Nfkbib, Efnb2, Chaf1a, Snx17, Zkscan3, Fstl3, Ippk, Olr1,
Snx19, Eif4ebp1, Hyi, Cdipt, Spns2, Otud3, Slc25a44, Agrn, Polr2k, 3110070M22Rik, Prnp, Phospho2, Efna3, Pdcd7, Cks1b, Arid4b, Ube2l6, Selenot, Clgn, Fhip2b, Ldlrad3, Ccdc74a, Bud31, Gm28042, Prtn3,
Npat, Tas1r1, Oard1, Atl2, Nadsyn1, Pla2g12a, Copb2, Rbl2, Faf1, Mpp1, Arrdc3, Ddhd2, Ift172, Elf2, Ctnnal1, Elmo1, Llph, Wbp1, Xpa, Klf7, Rhbdf2, Cog8, Wars1, Atg3, Sema4b,
Fnip1, Irak2, Mrnip, Aph1b, Homez, Chchd4, Fam227b, F3, Dnajb13, Nkg7, Zfp26, Nrg4, Suv39h1, Pip4p1, Lrrc14, Glud1, Ehd3, Prr13, Spag1, Wls, Slc7a8, Leprotl1, Ppp2r2a, Mrps24, 9130008F23Rik,
Rfwd3, Pi4k2a, Usp2, Dus2, Hnrnpa3, Stat5b, Tmem87a, Spata32, Cul3, Ctnnd1, Bora, Ercc1, Dnajc9, Rab11fip2, Tlnrd1, Mtres1, Rpl3, Cfap20, Npbwr1, Dcaf8, Adnp2, Osbpl1a, Mfsd11, Ssbp2, Glrx2,
Hap1, Fam20b, Kmt5c, Mylip, Ell3, Tmpo, Trim23, Slc25a12, Mov10, Cyp2c55, Decr1, Bahd1, Mgat4a, Naa38, Fancb, Smim13, Utp25, Kbtbd8, Cab39, Ints10, Arf2, Fbxo36, Fam91a1, Dmac2l, Usp49,
Med26, Proser1, Atp2a2, Hmgxb4, Taf4b, Slc41a1, Fdxr, Tbc1d13, Pcsk4, Capn10, Pih1d1, Smad5, Ranbp2, Tcf4, Mctp2, Ube2i, Or8h10, Ifngr1, Tbc1d10b, Bckdhb, Nt5dc3, Chd2, Ercc6l2, Tmx2, Ppp1r12b,
Mettl6, Plpbp, Rundc3a, Nfkbiz, Eif2s1, Pkd1, Bet1l, Nudt16l1, Rbm25, Hint2, Pde12, Tnks2, Pdk3, Tasp1, Med16, Ube2b, Jpt1, Cpsf6, Ddhd1, C2cd2, Cpxm1, Zfp398, Gpn3, Pdlim7, Stim1,
Atp5f1b, A830005F24Rik, Gtpbp6, Trappc12, Safb, Npc1, Efr3a, Wdr26, Nampt, Xbp1, Hinfp, Cobll1, Sun2, Slc1a4, Mon1a, Map3k4, Hoxa2, Plekho2, Cant1, Inhca, Sp6, Pex6, Hepacam2, Stk40, Marchf5,
Zfp39, Trib3, Ccnf, Ppme1, Hsd17b10, Cd37, Jmjd1c, Glis3, Ppm1b, Asap1, Cep85, Smpd5, Arpp19, Med17, Slc25a25, Hsbp1, Stard9, Cetn4, Per2, Hsf2, Itga2b, Txnrd1, Ankrd26, Nit1, Phf19,
Pex7, Cdc42se1, Cfap299, Lztfl1, Necap1, Saxo6, Tnpo3, Ndufb7, Slc35g1, Bicdl2, Mtg2, Sytl1, Tufm, Lrrc8d, Itpr1, Tomm40l, Mt2, Met, Optn, Celf2, Mlst8, Psma4, Tbl3, Stradb, Ctdsp2,
Slc22a4, Trex1, Extl2, Apobr, Cox19, Tal1, Cpsf3, Marf1, Elk1, 4930595D18Rik, Dpep2, Eif4ebp3, 1810010H24Rik, Taf10, Ccnq, Atp5pd, Calr3, Dtwd1, Trappc1, Sumo2, Dtx4, Rbm12b1, Prkcsh, Erh, Mindy1,
Ipo11, Fbl, Nvl, Nopchap1, Cul4b, Smap2, Xkrx, Map6, Gdap2, Ampd2, Arid1a, Tgif2
